Theiler's encephalomyelitis virus (STRAIN DA): curated Gene Ontology annotations
Source: UniProt-GOA
Evidence codes: IDA direct assay; ISS sequence or structural similarity

host cell cytoplasmic vesicle membrane (cellular component, GO:0044162)
- P13899 (Genome polyprotein): located in, ISS

symbiont-mediated activation of host autophagy (biological process, GO:0039520)
- P13899: involved in, ISS

symbiont-mediated suppression of host mRNA export from nucleus (biological process, GO:0039522)
- P13899: involved in, IDA PMID:15047849; involved in, IDA PMID:19088287
